# Symphalangism with multiple anomalies of hands and feet

Organism: Homo sapiens
Source: Enrichr library Rare Diseases GeneRIF Gene Lists
Set type: genes associated with a disease
Resource: https://www.ncbi.nlm.nih.gov/gene/about-generif

Genes (16):
CREBBP, GLI3, LMBR1, NOG, IHH, GDF6, FBXW4, FGF9, WNT10B, SHFM2, IFT38, MYCN, MEGF8, SHH, IRF6, GJA1
